ABalaaapal
Caenorhabditis elegans, Alliance of Genome Resources curated wild-type expression

embryonic cell

Identifier: WBbt:0006473
Parent terms: is a embryonic cell

Genes expressed here (2):
- egl-18 (Putative transcription factor egl-18): (Nematoda Life Stage, in situ reporter) PMID:11532911
- elt-6 (Transcription factor elt-6): (Nematoda Life Stage, in situ reporter) PMID:11532911
